Organism: Mus musculus
Source: Enrichr library MGI Mammalian Phenotype Level 4 2024
Set type: genes associated with a phenotype
Resource: http://www.informatics.jax.org/

Genes (9):
Cacna1b, Cacna1g, Bmal1, Hcrt, Lep, Mbnl2, Chrnb2, Hcrtr2, P2rx7

Set: Fragmentation Of Sleep/Wake States MP:0009436
